T cell, Lymph
Mus musculus, CellMarker 2.0

Cell Ontology: CL:0000084
Papers: Granzyme B PET imaging of immune-mediated tumor killing as a tool for understanding immunotherapy response. Journal for immunotherapy of cancer 2020 (PMID 32461343) | Meta-Analysis of Leukocyte Diversity in Atherosclerotic Mouse Aortas. Circulation research 2020 (PMID 32673538) | Hypoxia acts as an environmental cue for the human tissue-resident memory T cell differentiation program. JCI insight 2021 (PMID 34027895) | Neuron-derived neuropeptide Y fine-tunes the splenic immune responses. Neuron 2022 (PMID 35139365)
Tissue: Lymph
Condition: normal

Marker genes (12):
- Cd101 (CD101 antigen): experiment (PMID 34027895)
- Cd3d (CD3 antigen, delta polypeptide): review (PMID 35139365)
- Cd3e (CD3 antigen, epsilon polypeptide): reported as CD3; experiment (PMID 32673538)
- Cd69 (CD69 antigen): experiment (PMID 34027895)
- Cd8a (CD8 subunit alpha): review (PMID 35139365)
- Ctla4 (cytotoxic T-lymphocyte-associated protein 4): experiment (PMID 32461343)
- Cxcr6 (C-X-C motif chemokine receptor 6): experiment (PMID 34027895)
- Entpd1 (ectonucleoside triphosphate diphosphohydrolase 1): experiment (PMID 32461343)
- Itgae (integrin alpha E, epithelial-associated): experiment (PMID 34027895)
- Nr3c1 (nuclear receptor subfamily 3, group C, member 1): experiment (PMID 34027895)
- Pdcd1 (programmed cell death 1): experiment (PMID 34027895)
- Tnfrsf9 (tumor necrosis factor receptor superfamily, member 9): reported as 4-1BB; experiment (PMID 32461343)
